StemCell_Ehrchen07_45genes
Homo sapiens, GeneSigDB

Table S2. Complete list of downregulated genes

Tissue: Stem Cell
Study organism: Human
Platform: affy_U133A
Source paper: PMID 17018861, TableS21

Genes (45):
- CD36 (CD36 molecule (CD36 blood group))
- ATP1B1 (ATPase Na+/K+ transporting subunit beta 1)
- LTB (lymphotoxin beta)
- TLR7 (toll like receptor 7)
- RTN1 (reticulon 1)
- OLR1 (oxidized low density lipoprotein receptor 1)
- FCN1 (ficolin 1)
- CX3CR1 (C-X3-C motif chemokine receptor 1)
- VASH1 (vasohibin 1)
- PTGS1 (prostaglandin-endoperoxide synthase 1)
- PSME2 (proteasome activator subunit 2)
- DNASE1L3 (deoxyribonuclease 1L3)
- CXCL11 (C-X-C motif chemokine ligand 11)
- GBP1 (guanylate binding protein 1)
- ITGAL (integrin subunit alpha L)
- AL928654.7
- DNMT1 (DNA methyltransferase 1)
- IGSF6 (immunoglobulin superfamily member 6)
- LST1 (leukocyte specific transcript 1)
- AOC1 (amine oxidase copper containing 1)
- TBC1D4 (TBC1 domain family member 4)
- IFITM1 (interferon induced transmembrane protein 1)
- CD83 (CD83 molecule)
- CST7 (cystatin F)
- WARS1 (tryptophanyl-tRNA synthetase 1)
- CA2 (carbonic anhydrase 2)
- CXCL9 (C-X-C motif chemokine ligand 9)
- AE000661.11
- CXCL10 (C-X-C motif chemokine ligand 10)
- MYOF (myoferlin)
- CCL5 (C-C motif chemokine ligand 5)
- RGCC (regulator of cell cycle)
- SCO2 (synthesis of cytochrome C oxidase 2)
- CYBB (cytochrome b-245 beta chain)
- STAT1 (signal transducer and activator of transcription 1)
- MARCKSL1 (MARCKS like 1)
- PEA15 (proliferation and apoptosis adaptor protein 15)
- FCER1A (Fc epsilon receptor Ia)
- GZMB (granzyme B)
- TNFSF10 (TNF superfamily member 10)
- CCL24 (C-C motif chemokine ligand 24)
- ATF5 (activating transcription factor 5)
- IL21R (interleukin 21 receptor)
- PLAAT4 (phospholipase A and acyltransferase 4)
- SPIB (Spi-B transcription factor)
